AARS2
Homo sapiens, Enrichr library BioPlex 2017

Set type: proteins that physically interact with the named protein or belong to its complex
Resource: http://bioplex.hms.harvard.edu/

Genes (11):
- NDUFS7 (NADH:ubiquinone oxidoreductase core subunit S7)
- FGL1 (fibrinogen like 1)
- APP (amyloid beta precursor protein)
- RBM3 (RNA binding motif protein 3)
- SUCLG1 (succinate-CoA ligase GDP/ADP-forming subunit alpha)
- SCGB1D1 (secretoglobin family 1D member 1)
- OXLD1 (oxidoreductase like domain containing 1)
- CD70 (CD70 molecule)
- TRMT1 (tRNA methyltransferase 1)
- EPHA1 (EPH receptor A1)
- IL1R2 (interleukin 1 receptor type 2)
